Kidney Loop Of Henle Thin Ascending Limb Epithelial cell - Kidney
Homo sapiens, Enrichr library HuBMAP ASCTplusB augmented 2022

Set type: marker genes of a cell type
Resource: https://hubmapconsortium.github.io/ccf-asct-reporter/

Genes (106):
ADGRG1, AGXT2, AKR1C3, ANPEP, AQP2, ATP6V0A4, BSND, CASR, CBLC, CCDC198, CD74, CDH16, CLCNKA, CLCNKB, CLDN10, CLDN16, CLDN3, CLDN4, CLDN7, CLDN8, CRYAB, CYP27A1, CYS1, DEFB1, DENND2D,
DMGDH, EHF, ELF3, ESRP1, EVPL, F11, FBP1, FOXI1, FXYD2, GATM, GBP3, HAO2, HKDC1, HMGCS2, HNF1B, HPN, IGFBP7, ILDR1, IRX1, IRX2, ITGB6, ITGB8, KCNJ1, KCNJ10, KCNJ16,
KNG1, KRT7, LAD1, MAL, MMP7, MT1E, MT1G, MUC15, MXRA5, NSUN7, OVOL1, PAX8, PCK1, PDZK1IP1, PKHD1, PLAAT4, PROM1, PROX1, PRSS8, RAB17, RANBP3L, RGL3, S100A14, S100A6, SCNN1A,
SERPINA1, SERPINA5, SGK2, SH3GL3, SH3TC1, SLC12A1, SLC13A1, SLC13A2, SLC22A2, SLC22A6, SLC22A7, SLC22A8, SLC28A1, SLC44A4, SLC6A19, SNRPN, SOD3, SPP1, ST14, TACSTD2, TFAP2B, TINAGL1, TM4SF1, TMEM125, TMEM72,
TNFSF10, TSPAN1, UGT1A6, UGT2B7, UMOD, WFDC2
